GO term: Rab geranylgeranyltransferase activity
Species: Bos taurus
Database: Gene Ontology annotations
Description: Catalysis of the reaction: 2 geranylgeranyl diphosphate + protein-cysteine = 2 S-geranylgeranyl-protein + 2 diphosphate. This reaction is the formation of two thioether linkages between the C-1 atom of the geranylgeranyl groups and two cysteine residues within the terminal sequence motifs XXCC, XCXC or CCXX. Known substrates include Ras-related GTPases of a single family and the Rab family.
Identifier: GO:0004663
Synonyms: geranylgeranyl-diphosphate,geranylgeranyl-diphosphate:protein-cysteine geranyltransferase activity; GGTase-II activity; GGTaseII activity; protein geranylgeranyltransferase type II activity; Rab-protein geranylgeranyltransferase activity; RabGGTase activity
Parent terms: is a protein geranylgeranyltransferase activity
Aspect: molecular function
Evidence codes: IBA biological aspect of ancestor; IEA electronic annotation; ISS sequence or structural similarity

Genes annotated directly (3):
- FNTA (farnesyltransferase, CAAX box, subunit alpha): enables, IEA
- RABGGTA (Rab geranylgeranyltransferase subunit alpha): contributes to, IBA | enables, IEA; ISS
- RABGGTB (Rab geranylgeranyltransferase subunit beta): enables, IEA; ISS | contributes to, IBA
